GO term: nucleotide-excision repair complex
Species: Gallus gallus
Database: Gene Ontology annotations
Description: Any complex formed of proteins that act in nucleotide-excision repair.
Identifier: GO:0000109
Parent terms: is a nuclear protein-containing complex
Child terms with annotated genes: nucleotide-excision repair factor 1 complex (2); nucleotide-excision repair factor 3 complex (2); ERCC4-ERCC1 complex (2); XPC complex (2)
Aspect: cellular component
Evidence codes: IEA electronic annotation

Genes annotated directly: part of, IEA (6):
ERCC4, CUL4A, RBX1, POLD1, XPC, DDB1

Further genes annotated to more specific terms (5):
RAD23B, SLX4, ERCC5, ERCC3, XPA
